GO term: protein localization to microvillus
Species: Xenopus tropicalis
Database: Gene Ontology annotations
Description: A process in which a protein is transported to, or maintained in, a location within a microvillus.
Identifier: GO:1904106
Synonyms: protein localisation in microvillus; protein localisation to microvillus; protein localization in microvillus
Parent terms: is a protein localization to actin cytoskeleton
Aspect: biological process
Evidence codes: IBA biological aspect of ancestor; IEA electronic annotation

Genes annotated directly (2):
- anks4b (ankyrin repeat and sterile alpha motif domain containing 4B): involved in, IBA
- ush1c (USH1 protein network component harmonin): acts upstream of or within, IEA
